BIM 23052
Homo sapiens, DGIdb

Targets (5):
- SSTR5 (somatostatin receptor 5): agonist; GuideToPharmacology
- SSTR3 (somatostatin receptor 3): agonist; GuideToPharmacology
- SSTR2 (somatostatin receptor 2): agonist; GuideToPharmacology
- SSTR1 (somatostatin receptor 1): agonist; GuideToPharmacology
- SSTR4 (somatostatin receptor 4): agonist; GuideToPharmacology
